# SEM-haematopoietic and lymphoid tissue

Organism: Homo sapiens
Source: Enrichr library Achilles fitness
Set type: genes whose shRNA knockdown changes the fitness of a cancer cell line more than in other lines
Resource: http://www.broadinstitute.org/achilles

Fitness increased (52):
- AHCTF1 (AT-hook containing transcription factor 1)
- ALYREF (Aly/REF export factor)
- ARCN1 (archain 1 coat protein complex I subunit delta)
- BCL2L1 (BCL2 like 1)
- CDC5L (cell division cycle 5 like)
- COPS5 (COP9 signalosome subunit 5)
- CUL3 (cullin 3)
- DARS1 (aspartyl-tRNA synthetase 1)
- DDX18 (DEAD-box helicase 18)
- EIF4E (eukaryotic translation initiation factor 4E)
- ELAVL1 (ELAV like RNA binding protein 1)
- FOXK1 (forkhead box K1)
- GABPB1 (GA binding protein transcription factor subunit beta 1)
- HAUS1 (HAUS augmin like complex subunit 1)
- HMOX2 (heme oxygenase 2)
- HNRNPU (heterogeneous nuclear ribonucleoprotein U)
- IL10RB (interleukin 10 receptor subunit beta)
- ITGAV (integrin subunit alpha V)
- KDM1A (lysine demethylase 1A)
- KLRC4-KLRK1 (KLRC4-KLRK1 readthrough)
- KLRK1 (killer cell lectin like receptor K1)
- KRTAP23-1 (keratin associated protein 23-1)
- MAD2L1 (mitotic arrest deficient 2 like 1)
- MED14 (mediator complex subunit 14)
- NEB (nebulin)
- NONO (non-POU domain containing octamer binding)
- NT5C3A (5'-nucleotidase, cytosolic IIIA)
- NUP54 (nucleoporin 54)
- OIP5 (Opa interacting protein 5)
- OR2T33 (olfactory receptor family 2 subfamily T member 33)
- OR2T8 (olfactory receptor family 2 subfamily T member 8)
- POU5F1 (POU class 5 homeobox 1)
- POU5F1B (POU class 5 homeobox 1B)
- PSMD4 (proteasome 26S subunit ubiquitin receptor, non-ATPase 4)
- PSMD7 (proteasome 26S subunit, non-ATPase 7)
- PSMD8 (proteasome 26S subunit, non-ATPase 8)
- PTP4A2 (protein tyrosine phosphatase 4A2)
- RB1CC1 (RB1 inducible coiled-coil 1)
- RPS12 (ribosomal protein S12)
- SNAPIN (SNAP associated protein)
- SNRPD1 (small nuclear ribonucleoprotein D1 polypeptide)
- SRP19 (signal recognition particle 19)
- SRSF1 (serine and arginine rich splicing factor 1)
- SSB (small RNA binding exonuclease protection factor La)
- TEAD1 (TEA domain transcription factor 1)
- TNFAIP8L2-SCNM1 (TNFAIP8L2-SCNM1 readthrough)
- TOMM40 (translocase of outer mitochondrial membrane 40)
- TRPM6 (transient receptor potential cation channel subfamily M member 6)
- UBC (ubiquitin C)
- USPL1 (ubiquitin specific peptidase like 1)
- ZNF41 (zinc finger protein 41)
- ZNF529 (zinc finger protein 529)

Fitness decreased (111):
- ACOT12 (acyl-CoA thioesterase 12)
- ADAMTSL4 (ADAMTS like 4)
- AFF1 (ALF transcription elongation factor 1)
- AJAP1 (adherens junctions associated protein 1)
- ANK1 (ankyrin 1)
- ANXA1 (annexin A1)
- APBB1 (amyloid beta precursor protein binding family B member 1)
- ARG2 (arginase 2)
- CALML5 (calmodulin like 5)
- CARM1 (coactivator associated arginine methyltransferase 1)
- CBLL2 (Cbl proto-oncogene like 2)
- CHI3L1 (chitinase 3 like 1)
- CHN2 (chimerin 2)
- CISH (cytokine inducible SH2 containing protein)
- CLSTN2 (calsyntenin 2)
- CPA6 (carboxypeptidase A6)
- CX3CR1 (C-X3-C motif chemokine receptor 1)
- CYP51A1 (cytochrome P450 family 51 subfamily A member 1)
- DIAPH2 (diaphanous related formin 2)
- DRD2 (dopamine receptor D2)
- DSG1 (desmoglein 1)
- DYNLL1 (dynein light chain LC8-type 1)
- EBF1 (EBF transcription factor 1)
- ELAVL2 (ELAV like RNA binding protein 2)
- FCRLA (Fc receptor like A)
- FLT3 (fms related receptor tyrosine kinase 3)
- FRAT1 (FRAT regulator of Wnt signaling pathway 1)
- FURIN (furin, paired basic amino acid cleaving enzyme)
- GJA1 (gap junction protein alpha 1)
- GLT8D1 (glycosyltransferase 8 domain containing 1)
- GNPTAB (N-acetylglucosamine-1-phosphate transferase subunits alpha and beta)
- HLA-DQA1 (major histocompatibility complex, class II, DQ alpha 1)
- HNF4G (hepatocyte nuclear factor 4 gamma)
- HNRNPH3 (heterogeneous nuclear ribonucleoprotein H3)
- HSDL2 (hydroxysteroid dehydrogenase like 2)
- HYAL1 (hyaluronidase 1)
- INPP5F (inositol polyphosphate-5-phosphatase F)
- IP6K3 (inositol hexakisphosphate kinase 3)
- IRF4 (interferon regulatory factor 4)
- ITGA6 (integrin subunit alpha 6)
- KRT17 (keratin 17)
- KRT6A (keratin 6A)
- LTB4R (leukotriene B4 receptor)
- LY75-CD302 (LY75-CD302 readthrough)
- MAP3K8 (mitogen-activated protein kinase kinase kinase 8)
- METTL14 (methyltransferase 14, N6-adenosine-methyltransferase non-catalytic subunit)
- MICU1 (mitochondrial calcium uptake 1)
- MMP13 (matrix metallopeptidase 13)
- MMP15 (matrix metallopeptidase 15)
- MXD4 (MAX dimerization protein 4)
- MYO18A (myosin XVIIIA)
- NGB (neuroglobin)
- NHLH2 (nescient helix-loop-helix 2)
- NRF1 (nuclear respiratory factor 1)
- NUAK1 (NUAK family kinase 1)
- OPN1LW (opsin 1, long wave sensitive)
- OSGEP (O-sialoglycoprotein endopeptidase)
- PARP10 (poly(ADP-ribose) polymerase family member 10)
- PARP14 (poly(ADP-ribose) polymerase family member 14)
- PC (pyruvate carboxylase)
- PCSK4 (proprotein convertase subtilisin/kexin type 4)
- PDCD1 (programmed cell death 1)
- PEDS1 (plasmanylethanolamine desaturase 1)
- PIK3R1 (phosphoinositide-3-kinase regulatory subunit 1)
- PIN1P1 (peptidylprolyl cis/trans isomerase, NIMA-interacting 1 pseudogene 1)
- PKMYT1 (protein kinase, membrane associated tyrosine/threonine 1)
- PLCB4 (phospholipase C beta 4)
- PPP1R3F (protein phosphatase 1 regulatory subunit 3F)
- PRDM1 (PR/SET domain 1)
- PRDX6 (peroxiredoxin 6)
- PRR15L (proline rich 15 like)
- PSIP1 (PC4 and SRSF1 interacting protein 1)
- PSME1 (proteasome activator subunit 1)
- RAB15 (RAB15, member RAS oncogene family)
- RAB6B (RAB6B, member RAS oncogene family)
- RAP2C (RAP2C, member of RAS oncogene family)
- RASGEF1C (RasGEF domain family member 1C)
- RASGRP2 (RAS guanyl releasing protein 2)
- RGL4 (ral guanine nucleotide dissociation stimulator like 4)
- RNASE6 (ribonuclease A family member 6)
- ROCK2 (Rho associated coiled-coil containing protein kinase 2)
- RWDD2A (RWD domain containing 2A)
- RYK (receptor like tyrosine kinase)
- SACS (sacsin molecular chaperone)
- SEC22C (SEC22 homolog C, vesicle trafficking protein)
- SELE (selectin E)
- SLC35E2B (solute carrier family 35 member E2B)
- SOS1 (SOS Ras/Rac guanine nucleotide exchange factor 1)
- SPINK1 (serine peptidase inhibitor Kazal type 1)
- STAT5A (signal transducer and activator of transcription 5A)
- STK17A (serine/threonine kinase 17a)
- STRN4 (striatin 4)
- STX19 (syntaxin 19)
- SUZ12 (SUZ12 polycomb repressive complex 2 subunit)
- TCN2 (transcobalamin 2)
- TECTA (tectorin alpha)
- TMPRSS13 (transmembrane serine protease 13)
- TPO (thyroid peroxidase)
- TRAIP (TRAF interacting protein)
- TRIM23 (tripartite motif containing 23)
- TRIM24 (tripartite motif containing 24)
- TRIM60 (tripartite motif containing 60)
- UBE3A (ubiquitin protein ligase E3A)
- USP34 (ubiquitin specific peptidase 34)
- UVRAG (UV radiation resistance associated)
- WNT9B (Wnt family member 9B)
- WWTR1 (WW domain containing transcription regulator 1)
- ZNF227 (zinc finger protein 227)
- ZNF521 (zinc finger protein 521)
- ZNF573 (zinc finger protein 573)
- ZNF672 (zinc finger protein 672)
